Organism: Homo sapiens
Source: miEAA, NPInter mature

microRNAs (4):
- hsa-miR-1224-3p
- hsa-miR-125b-5p
- hsa-miR-296-3p
- hsa-miR-490-3p

microRNA set: RP11-138C9.1
